response to superoxide
Rattus norvegicus, Gene Ontology annotations

Any process that results in a change in state or activity of a cell or an organism (in terms of movement, secretion, enzyme production, gene expression, etc.) as a result of a superoxide stimulus. Superoxide is the anion, oxygen-, formed by addition of one electron to dioxygen (O2) or any compound containing the superoxide anion.

Identifier: GO:0000303
Parent terms: is a response to oxygen radical
Child terms with annotated genes: cellular response to superoxide (20)
Aspect: biological process
Evidence codes: IDA direct assay; IEA electronic annotation; ISO sequence orthology; ISS sequence or structural similarity

Genes annotated directly (5):
- Ercc6 (ERCC excision repair 6, chromatin remodeling factor): acts upstream of or within, ISO
- Sod1 (superoxide dismutase 1): acts upstream of or within, ISO | involved in, ISS; IEA; ISO
- Sod2 (superoxide dismutase 2): acts upstream of or within, ISO | involved in, IEA; ISO
- Ucp2 (uncoupling protein 2): involved in, IDA PMID:12372827; IEA
- Ucp3 (uncoupling protein 3): acts upstream of or within, ISO | involved in, IDA PMID:11780125; IEA

Further genes annotated to more specific terms (18):
Adprs, Apoa4, Atp7a, Ccs, Cygb, Fancc, Glrx2, Mb, Mpo, Mt3, Nos3, Nqo1, Park7, Parp1, Prdx1, Prdx1l1, Prdx2, Sod3
